Organism: Homo sapiens
Source: Enrichr library Cancer Cell Line Encyclopedia
Set type: genes highly expressed in a cancer cell line relative to other lines
Resource: https://portals.broadinstitute.org/ccle/home

Genes (185):
RP1-177G6.2, TRMT9B, PABPC1L2B, LIPI, NXPH2, LRFN5, OR2S2, SCGB3A2, NR0B1, HOXD13, CDH12, AK7, KDSR, LOC100505760, KMO, HOXB13, PRPH, LOC100129827, LOC100128239, LOC100506331, ADRA1D, LOC285441, ACTN2, PGM2L1, CPNE4,
DCHS2, KCNE3, GAS1, CCDC171, GOT1L1, HS3ST4, LOC284600, MROH9, CTCFL, CLDN5, NTNG1, LIN7A, DKK2, PKP1, EGR2, STMN4, PRAC2, H4C7, PAX7, KASH5, CDH8, IPO5, SERTM1, JAKMIP2, NR2E1,
ADRB1, VASH1, QRFPR, ZDHHC21, AP4B1, PDE1A, RAX, LINC00189, MDFI, P2RY1, SOX6, LINC00612, LOC390940, SYNDIG1, LMX1A, MARCHF1, PCDH11X, ESRRB, NKPD1, HOXD3, ZIC5, CER1, FREM1, MCEMP1, NRDC,
CDR1, LOC100506013, LOC100505746, PCDH8, MAPT, NBPF3, SHISA6, PLA2G3, PRKCB, ADGRG2, SH3GL3, KLHL17, SYNPR, GDF10, PHOSPHO1, MAPK4, PPP1R1A, NDST4, ZNF704, PGLYRP2, CFAP47, LRRC4C, CLVS2, SOX18, NPY5R,
TSPEAR, FEV, EGFLAM, TMEFF2, CDKL2, COL21A1, GNA14, TCP10L, TRAV6, C6, CSPG5, POMC, TRPM4, LOC100287896, ARX, NCKAP1L, SLC30A3, NEFH, PAX1, SLC17A7, SV2B, ADRB3, PTGER3, POU3F1, TAGAP,
SCNN1G, IGF1, AKAP7, MRPL13, CALCB, GRP, DCLRE1A, ANKRD26P3, ITM2A, ALKBH2, STH, OLFM3, IFNA10, ROBO2, GCGR, CLSTN2, KCNN1, ENPEP, CA14, MFAP4, XG, TFDP3, UTS2B, LOC100506870, SLCO5A1,
LOC100128977, KAAG1, PCSK2, SLC35F3, RBM11, PIWIL2, BHLHE22, CNTN4, TBX4, PADI2, LOXHD1, LINGO1, NPY1R, NUDT10, DCAF12L2, CYP26B1, LOC219731, CYP4F22, PRAC1, ADGRA1, LOC387647, STARD13, NPW, FAM43B, SAGE1,
KCNE4, DAB1, XGY2, APCDD1, ERVV-1, DLG2, LRRC10B, NKX2-2, PCDHAC1, LDB2

Set: TC71 BONE
